Organism: Mus musculus
Source: Alliance of Genome Resources disease annotations
Evidence codes: IEA electronic annotation

Associated genes (1):
- Slc2a1 (solute carrier family 2 (facilitated glucose transporter), member 1): implicated via orthology, IEA based on SLC2A1 (Hsa)

Disease: glucose transporter type 1 deficiency syndrome
A glucose metabolism disease characterized by deficient glucose transport over the blood-brain barrier and reduced glucose availability in the central nervous system that has material basis in mutation in the SLC2A1 gene on chromosome 1p34.2.
Identifier: DOID:0070560
Synonyms: Glucose transport defect, blood-brain barrier; glucose transporter protein syndrome; Glucose transporter type1 (GLUT-1) deficiency; GLUT1 deficiency syndrome; GLUT1DS; PROGRESSIVE EXTRAPYRAMIDAL MOVEMENT DISORDER
Parent terms: is a autosomal genetic disease; is a syndrome; is a glucose metabolism disease
Child terms with annotated genes: glucose transporter type 1 deficiency syndrome 1 (1); dystonia 9 (1); glucose transporter type 1 deficiency syndrome 2 (1)
